Organism: Saccharomyces cerevisiae
Source: YeastEnrichr library PPI Hubs BioGRID 2018
Set type: interaction partners of the named gene

Genes (169):
CDC27, SEC20, PEX30, ALT1, TIM12, GLO1, SRP72, YKT6, PMU1, MOH1, BPL1, SRP101, SRO9, MSN4, COS111, VAM6, CAF4, GPM1, AIM32, RPS14A, IPK1, GCN4, CHA4, PRP42, IRA2,
YNL193W, NAT4, TAO3, ENO2, NUG1, VRL1, GIS2, YKU80, SDH7, ADE2, POM34, THI2, GSP1, HSP104, GID10, SFM1, RPN11, SLT2, TES1, PPM1, CBT1, PHD1, RGT1, YHR210C, ACT1,
RRF1, PSF2, SRP14, ROG3, RVS167, RPL3, YHL049C, RPA14, MSL1, TAD2, RPL29, CAT5, OPI3, SWD1, MSH5, REC8, MRX14, SPC25, DSN1, YJR027W, DPL1, YPL113C, CSL4, RET3, YBR225W,
LHP1, YEL076C, ALD6, YER187W, SED4, RTG3, CIN1, SCC2, YIR043C, GAL3, SHP1, PEX29, HAC1, ERG5, GIP3, BEM2, TKL2, TTI1, RPL1A, RPL28, YDR124W, UBP8, SRB2, RPS9A, TDP1,
NSE5, NMD5, SRP68, YKL070W, THI3, HUL4, RSM24, CTO1, SHG1, BCY1, EGD2, PGS1, MGE1, MRX16, JHD1, MSS1, THI5, BDS1, DUN1, ZPR1, LCB2, DHH1, YBL081W, YMC2, YBL005W-A,
AGX1, YGR109W-A, SRP21, SHU1, MXR2, NUP120, DAP2, MAL33, SEC65, CIT2, LIH1, ZAP1, DAD1, PAD1, STR3, BFR1, YDR476C, BSC1, LDO45, RPS27B, UMP1, GDH2, CMR2, MAL13, MHO1,
RDR1, PTP1, SPB4, CRG1, SEC22, ALP1, YTM1, CTF19, RPS14B, ENO1, CEP3, UTP18, SLM3, YER137C, SEC66, CRM1, GSP2, COP1, SGO1

Gene list: SRP54
